# monoacylglycerol lipase activity

Organism: Sus scrofa
Source: Gene Ontology annotations
Aspect: molecular function
Evidence codes: IBA biological aspect of ancestor; IEA electronic annotation; ISS sequence or structural similarity

Catalysis of the reaction: a monoacylglycerol + H2O = a fatty acid + glycerol + H+.

Genes annotated directly (5):
- ABHD12 (abhydrolase domain containing 12, lysophospholipase): enables, IEA
- DAGLA (diacylglycerol lipase alpha): enables, IEA
- FAAH (fatty acid amide hydrolase): enables, IEA; ISS
- LIPE (lipase E, hormone sensitive type): enables, IEA; ISS
- PNLIPRP2 (pancreatic lipase related protein 2): enables, IEA

Genes annotated directly: enables, IBA (4):
ABHD16B ABHD3 ABHD15 ABHD1

Genes annotated directly: enables, IEA; IBA (4):
- ABHD16A (abhydrolase domain containing 16A, phospholipase)
- ABHD2 (abhydrolase domain containing 2, acylglycerol lipase)
- ABHD6 (abhydrolase domain containing 6, acylglycerol lipase)
- MGLL (monoglyceride lipase)

Identifier: GO:0047372
Parent terms: is a lipase activity; is a carboxylic ester hydrolase activity
